ZNF581
Homo sapiens, Harmonizome dataset Pathway Commons Protein-Protein Interactions

zinc finger protein 581.  (NCBI Entrez Gene Database, 51545)

Link: http://www.ncbi.nlm.nih.gov/gene/51545
Set type: interacting protein
Association: protein-protein associations from low-throughput or high-throughput protein-protein interaction data
Measurement: association by data aggregation

Genes (12):
APP DAZAP2 HNF4A HNRNPC KDM1A KRTAP4-12 LZTS2 MDFI PLSCR1 RBPMS SUV39H1 TRIM23
